Organism: Mus musculus
Source: miEAA, miRWalk Pathways mature

microRNAs (5):
mmu-let-7b-5p, mmu-miR-122-5p, mmu-miR-124-3p, mmu-miR-340-5p, mmu-miR-362-5p

microRNA set: WP522 Biogenic Amine Synthesis
